Phenotype: Hyperpigmented/hypopigmented macules
Species: Homo sapiens
Database: Human Phenotype Ontology gene annotations
Identifier: HP:0007441
Parent terms: is a Mixed hypo- and hyperpigmentation of the skin; is a Macule
Child terms with annotated genes: Discrete 2 to 5-mm hyper- and hypopigmented macules (1)

Genes with this phenotype in their diseases (4):
- PIGN (phosphatidylinositol glycan anchor biosynthesis class N): Multiple congenital anomalies-hypotonia-seizures syndrome (ORPHA:280633, occasional)
- DPP9 (dipeptidyl peptidase 9): hatipoglu immunodeficiency syndrome (OMIM:620331, 3/4)
- ADAR (adenosine deaminase RNA specific): dyschromatosis symmetrica hereditaria (OMIM:127400)
- SASH1 (SAM and SH3 domain containing 1): dyschromatosis universalis hereditaria 1 (OMIM:127500)

Further genes annotated to more specific terms (1):
- KRT5 (keratin 5)
